lens morphogenesis in camera-type eye
Homo sapiens, Harmonizome dataset GO Biological Process Annotations

The process in which the anatomical structures of the lens are generated and organized. The lens is a transparent structure in the eye through which light is focused onto the retina. An example of this process is found in Mus musculus. (Gene Ontology, GO_0002089)

Link: http://amigo.geneontology.org/amigo/term/GO:0002089
Set type: biological process
Association: gene-biological process associations from curated gene annotations
Measurement: association by literature curation

Genes (12):
BCAR3, CTNNB1, FGFR3, MEIS1, NECTIN1, NECTIN3, PITX3, SHROOM2, SKI, SOX1, SOX11, TDRD7
